cell-cell junction maintenance
Bos taurus, Gene Ontology annotations

The maintenance of junctions between cells.

Identifier: GO:0045217
Synonyms: intercellular junction maintenance
Parent terms: is a cell junction maintenance; is a cell-cell junction organization
Child terms with annotated genes: desmosome maintenance (2); adherens junction maintenance (2); paranodal junction maintenance (1)
Aspect: biological process
Evidence codes: IBA biological aspect of ancestor; IEA electronic annotation

Genes annotated directly (1):
- CD177 (CD177 molecule): involved in, IBA

Genes annotated directly: involved in, IEA (6):
CLDN3, CSF1R, F2R, F2RL1, KIRREL1, PRTN3

Further genes annotated to more specific terms (5):
DSP, INAVA, PLEKHA7, DSC1, CNTNAP1
